GO term: amphisome
Species: Macaca mulatta
Database: Gene Ontology annotations
Description: Intermediate organelles formed during macroautophagy through the fusion between autophagosomes and endosomes.
Identifier: GO:0044753
Parent terms: is a autophagosome
Child terms with annotated genes: amphisome membrane (13)
Aspect: cellular component
Evidence codes: IBA biological aspect of ancestor; IEA electronic annotation

Genes annotated directly (2):
- LRRK2 (leucine rich repeat kinase 2): located in, IEA
- SQSTM1 (sequestosome 1): is active in, IBA | located in, IEA

Further genes annotated to more specific terms (13):
- A0A1D5QK65
- A0A5F8A6J7
- CHMP1B (charged multivesicular body protein 1B)
- CHMP2A (charged multivesicular body protein 2A)
- CHMP2B (charged multivesicular body protein 2B)
- CHMP3 (charged multivesicular body protein 3)
- CHMP4A (charged multivesicular body protein 4A)
- CHMP4B (charged multivesicular body protein 4B)
- CHMP4C (charged multivesicular body protein 4C)
- CHMP5 (charged multivesicular body protein 5)
- CHMP6 (charged multivesicular body protein 6)
- CHMP7 (charged multivesicular body protein 7)
- TM9SF1 (transmembrane 9 superfamily member 1)
